increased brain tumor incidence
Mus musculus, Mouse Genome Informatics, Mammalian Phenotype annotations of single-gene genotypes

greater than the expected number of abnormal rapidly proliferating cells in the brain, usually in the form of a distinct mass, occurring in a specific population in a given time period

Identifier: MP:0009277
Synonyms: increased brain tumour incidence
Parent terms: is a abnormal brain morphology; is a increased nervous system tumor incidence
Child terms with annotated genes: increased medulloblastoma incidence (5)

Genes whose perturbation gives this phenotype (7):
- Bub1 (BUB1, mitotic checkpoint serine/threonine kinase): Bub1<tm1.1Tvd>/Bub1<+> PMID:19117986
- Msh2 (mutS homolog 2): Msh2<tm1Htr>/Msh2<tm1Htr> PMID:9443401
- Rb1 (RB transcriptional corepressor 1): Rb1<tm1Brd>/Rb1<+> PMID:1406932
- Smarcb1 (SWI/SNF related BAF chromatin remodeling complex subunit B1): Smarcb1<tm1Gvk>/Smarcb1<+> PMID:16099835
- Trp53 (transformation related protein 53): Trp53<Bbl>/Trp53<+>; Trp53<bhy>/Trp53<+>
- Cdkn2a (cyclin dependent kinase inhibitor 2A): Cdkn2a<tm1Rdp>/Cdkn2a<tm1Rdp> PMID:20639864
- Ndrg2 (N-myc downstream regulated gene 2): Ndrg2<tm1Kmori>/Ndrg2<+> PMID:24569712

Further genes annotated to more specific terms (4):
- Ptch1 (patched 1)
- Lig4 (ligase IV, DNA, ATP-dependent)
- Cxcr6 (C-X-C motif chemokine receptor 6)
- Trim37 (tripartite motif-containing 37)
